# pentose-phosphate shunt, oxidative branch

Organism: Xenopus tropicalis
Source: Gene Ontology annotations
Aspect: biological process
Evidence codes: IBA biological aspect of ancestor

The branch of the pentose-phosphate shunt which involves the oxidation of glucose 6-P and produces ribulose 5-P, reduced NADP+ and carbon dioxide (CO2).

Genes annotated directly (3):
- g6pd (glucose-6-phosphate dehydrogenase): involved in, IBA
- h6pd (hexose-6-phosphate dehydrogenase (glucose 1-dehydrogenase)): involved in, IBA
- pgls (6-phosphogluconolactonase): involved in, IBA

Identifier: GO:0009051
Synonyms: oxidative branch, pentose pathway; oxidative pentose phosphate pathway; pentose phosphate pathway, oxidative branch; pentose phosphate shunt, oxidative branch; pentose-phosphate pathway, oxidative branch
Parent terms: is a NADPH regeneration; is a carbohydrate derivative metabolic process; part of pentose-phosphate shunt
